Organism: Mus musculus
Source: miEAA, miRTarBase mature

microRNAs (4):
mmu-miR-1927, mmu-miR-3103-3p, mmu-miR-3473c, mmu-miR-684

microRNA set: Klrk1
